Organism: Homo sapiens
Source: miEAA, GO Annotations indirect mature

microRNAs (51):
- hsa-miR-4645-5p
- hsa-miR-2861
- hsa-miR-7160-5p
- hsa-miR-3190-5p
- hsa-miR-4673
- hsa-miR-940
- hsa-miR-302f
- hsa-miR-23a-5p
- hsa-miR-216b-5p
- hsa-miR-564
- hsa-miR-5588-3p
- hsa-miR-6771-5p
- hsa-miR-1228-3p
- hsa-miR-6894-5p
- hsa-miR-4722-5p
- hsa-miR-219b-3p
- hsa-miR-665
- hsa-miR-4269
- hsa-miR-4294
- hsa-miR-3179
- hsa-miR-155-5p
- hsa-miR-4284
- hsa-miR-6808-5p
- hsa-miR-216a-5p
- hsa-miR-6746-5p
- hsa-miR-933
- hsa-miR-624-3p
- hsa-miR-3622a-5p
- hsa-miR-6840-3p
- hsa-miR-4478
- hsa-miR-5690
- hsa-miR-4649-3p
- hsa-miR-4755-3p
- hsa-miR-23a-3p
- hsa-miR-21-5p
- hsa-miR-7162-3p
- hsa-miR-26a-1-3p
- hsa-miR-7977
- hsa-miR-3929
- hsa-miR-1827
- hsa-miR-6893-5p
- hsa-miR-34a-5p
- hsa-miR-4433a-3p
- hsa-miR-20b-3p
- hsa-miR-2114-5p
- hsa-miR-4768-3p
- hsa-miR-4435
- hsa-miR-335-5p
- hsa-miR-6715b-5p
- hsa-miR-24-3p
- hsa-miR-221-3p

microRNA set: response to G1 DNA damage checkpoint signaling (GO:0072432)
